TRAPPC6B
Homo sapiens, miEAA, miRTarBase mature

microRNAs (12):
- hsa-miR-1295a
- hsa-miR-15a-3p
- hsa-miR-208a-5p
- hsa-miR-208b-5p
- hsa-miR-335-3p
- hsa-miR-3613-3p
- hsa-miR-377-3p
- hsa-miR-3926
- hsa-miR-4717-5p
- hsa-miR-4797-5p
- hsa-miR-5704
- hsa-miR-8485
